# congenital myopathy 29

Organism: Mus musculus
Source: Alliance of Genome Resources disease annotations
Evidence codes: IEA electronic annotation

A congenital myopathy characterized by hypotonia, distal joint contractures, and early respiratory and feeding difficulties that has material basis in homozygous or compound heterozygous mutation in the dystonin gene on chromosome 6p12.

Associated genes (1):
- Dst (dystonin): implicated via orthology, IEA based on DST (Hsa)

Identifier: DOID:0061260
Synonyms: congenital myopathy 28 with contractures; congenital myopathy 29 with contractures
Parent terms: is a autosomal recessive disease; is a congenital myopathy
